Relations of Homo sapiens H3P16 in curated interaction databases, through Pathway Commons

H3P16 interacts with CHD1L (BioGRID) [PMID 19666485]; ITGA4 (BioGRID) [PMID 22623428].